# CENP-A containing chromatin assembly

Organism: Bos taurus
Source: Gene Ontology annotations
Aspect: biological process
Evidence codes: IBA biological aspect of ancestor; IEA electronic annotation

The formation of chromatin containing the histone H3 variant CENP-A to form centromeric chromatin. This specialised chromatin occurs at centromeric region in point centromeres, and the central core in modular centromeres.

Genes annotated directly (4):
- OIP5 (Opa interacting protein 5): involved in, IBA
- MIS18A (MIS18 kinetochore protein A): involved in, IBA
- NASP (nuclear autoantigenic sperm protein): involved in, IBA
- HJURP (Holliday junction recognition protein): involved in, IBA; IEA

Genes annotated directly: involved in, IEA (6):
- A0A3Q1NKE0
- CENPI (centromere protein I)
- CENPN (centromere protein N)
- CENPP (centromere protein P)
- ITGB3BP (integrin subunit beta 3 binding protein)
- LOC101906134 (centromere protein N)

Identifier: GO:0034080
Synonyms: CENP-A containing nucleosome assembly at centromere; centromere-specific histone exchange; centromeric DNA replication-independent nucleosome assembly; DNA replication-independent nucleosome assembly at centromere
Parent terms: is a chromatin organization; part of kinetochore assembly
